Organism: Homo sapiens
Source: GenCC gene-disease validity submissions

Genes (1):
- RAC2 (Rac family small GTPase 2): definitive (autosomal dominant, Ambry Genetics); strong (autosomal dominant, ClinGen) PMID:2189110 PMID:11581314; strong (autosomal dominant, PanelApp Australia) PMID:10072071 PMID:10758162

Disease: immunodeficiency 73b with defective neutrophil chemotaxis and lymphopenia
Identifier: MONDO:0033554
